Organism: Canis lupus familiaris
Source: Gene Ontology annotations
Aspect: biological process
Evidence codes: IEA electronic annotation

Genes annotated directly (2):
- GLS (glutaminase): involved in, IEA
- NAGS (N-acetylglutamate synthase): involved in, IEA

GO term: intracellular glutamate homeostasis
A homeostatic process involved in the maintenance of a steady state level of glutamate within a cell.
Identifier: GO:0090461
Synonyms: cellular glutamate homeostasis; glutamate homeostasis
Parent terms: is a intracellular amino acid homeostasis
